HAUS2 (Homo sapiens): relations recorded in curated interaction databases

HAUS2 interacts with ACSF3 (IntAct/BioGRID) [PMID 26496610]; AMOT (BioGRID) [PMID 23443559]; ARFIP1 (BioGRID) [PMID 35271311]; ARMCX3 (BioGRID) [PMID 23443559]; CAMK2D (BioGRID) [PMID 23443559]; CCDC14 (BioGRID) [PMID 24613305]; CCDC88A (BioGRID) [PMID 23443559]; CDC42 (BioGRID) [PMID 31871319]; CEP120 (IntAct/BioGRID) [PMID 26638075]; CEP128 (IntAct/BioGRID) [PMID 26638075]; CEP131 (IntAct/BioGRID) [PMID 26496610]; CEP135 (BioGRID) [PMID 34079125]; CEP152 (IntAct/BioGRID) [PMID 26638075]; CEP162 (IntAct/BioGRID) [PMID 26638075]; CEP170 (BioGRID) [PMID 23443559]; CEP72 (IntAct/BioGRID) [PMID 26496610]; CEP89 (IntAct/BioGRID) [PMID 26638075]; CFAP184 (BioGRID) [PMID 33961781]; CHCHD2 (IntAct/BioGRID) [PMID 24981860]; CKAP5 (BioGRID) [PMID 23443559]; CNOT9 (BioGRID) [PMID 29395067]; CNTRL (IntAct/BioGRID) [PMID 26638075]; CXCR6 (BioGRID) [PMID 26496610]; DAP3 (BioGRID) [PMID 23443559]; DUSP16 (BioGRID) [PMID 33961781].
HAUS2 interacts with DYRK1A (BioGRID) [PMID 31024071]; EEF1A2 (BioGRID) [PMID 23443559]; EGLN3 (BioGRID) [PMID 26972000]; EML3 (BioGRID) [PMID 30723163]; FAF2 (IntAct/BioGRID) [PMID 26496610]; FLNB (IntAct/BioGRID) [PMID 24981860]; FXYD6 (IntAct/BioGRID/HPRD) [PMID 16169070]; GUSBP5 (BioGRID) [PMID 33961781]; H2BC26 (BioGRID) [PMID 24981860]; HAUS1 (IntAct/DIP/BioGRID) [PMID 19369198, 20360068, 23443559, 24981860, 25173975, 26496610]; HAUS3 (IntAct/DIP/BioGRID) [PMID 19369198, 20360068, 23443559, 24981860, 25173975, 26496610]; HAUS4 (IntAct/DIP/BioGRID) [PMID 19369198, 20360068, 23443559, 24981860, 25173975, 26496610]; HAUS5 (IntAct/DIP/BioGRID) [PMID 19369198, 20360068, 23443559, 24981860, 25173975, 26496610 and 1 more]; HAUS6 (IntAct/DIP/BioGRID) [PMID 19369198, 20360068, 23443559, 24981860, 25173975, 26496610]; HAUS7 (IntAct/DIP/BioGRID) [PMID 19369198, 20360068, 23443559, 24981860, 25173975, 26186194 and 3 more]; HAUS8 (IntAct/DIP/BioGRID) [PMID 19369198, 20360068, 24981860, 25173975, 26496610]; HDAC1 (BioGRID) [PMID 23443559]; HDAC5 (BioGRID) [PMID 23443559]; HEXIM1 (IntAct/BioGRID) [PMID 26496610]; HNRNPU (BioGRID) [PMID 23443559]; HSPA1A (BioGRID) [PMID 23443559]; HSPA1B (BioGRID) [PMID 23443559]; HSPA2 (BioGRID) [PMID 23443559]; HSPA5 (BioGRID) [PMID 23443559]; HSPA7 (BioGRID) [PMID 23443559].
HAUS2 interacts with HSPA8 (BioGRID) [PMID 23443559]; HSPA9 (BioGRID) [PMID 23443559]; HTT (IntAct/BioGRID) [PMID 25959826]; IGF2BP1 (BioGRID) [PMID 23443559]; IRS4 (BioGRID) [PMID 23443559]; KIAA0753 (IntAct/BioGRID) [PMID 26638075]; KIF21B (IntAct/BioGRID) [PMID 26496610]; KRT18 (BioGRID) [PMID 34079125]; KRT19 (BioGRID) [PMID 34079125]; LBR (IntAct/BioGRID) [PMID 24981860]; LINC00189 (BioGRID) [PMID 23443559]; LRPPRC (BioGRID) [PMID 23443559]; LSM3 (BioGRID) [PMID 23443559]; MAPK6 (IntAct/BioGRID) [PMID 21900206]; MCM7 (BioGRID) [PMID 23443559]; MED4 (IntAct/BioGRID) [PMID 25281560]; MOGS (BioGRID) [PMID 23443559]; MRPL38 (BioGRID) [PMID 23443559]; MRPS22 (BioGRID) [PMID 23443559]; MRPS24 (BioGRID) [PMID 23443559]; MRPS27 (BioGRID) [PMID 23443559]; MRPS35 (BioGRID) [PMID 23443559]; MTFR1L (BioGRID) [PMID 23443559]; NDC80 (BioGRID) [PMID 34079125]; NEMF (IntAct/BioGRID) [PMID 26496610].
HAUS2 interacts with NIN (BioGRID) [PMID 28718761]; NINL (IntAct/BioGRID) [PMID 26638075]; NXF1 (BioGRID) [PMID 22658674]; OFD1 (IntAct/BioGRID) [PMID 26638075]; PCM1 (IntAct/BioGRID) [PMID 23443559, 24981860, 26496610, 26638075, 34079125]; PDCD6 (BioGRID) [PMID 23443559]; PDF (IntAct/BioGRID) [PMID 26496610]; PHKG2 (BioGRID) [PMID 23443559]; POC5 (IntAct/BioGRID) [PMID 26638075]; POLR2C (BioGRID) [PMID 34079125]; PRRC2C (BioGRID) [PMID 23443559]; PSMB1 (BioGRID) [PMID 23443559]; RAVER1 (BioGRID) [PMID 23443559]; RBM7 (DIP) [PMID 19369198]; RCN1 (BioGRID) [PMID 23443559]; RCN2 (BioGRID) [PMID 23443559]; RET (BioGRID) [PMID 23443559, 24981860, 26496610, 26638075, 34079125]; RHOBTB1 (BioGRID) [PMID 31871319]; RNF10 (BioGRID) [PMID 33961781]; RPL38 (BioGRID) [PMID 23443559]; RPL5 (BioGRID) [PMID 23443559]; RPLP0 (BioGRID) [PMID 23443559]; RPS13 (BioGRID) [PMID 23443559]; S100A2 (BioGRID) [PMID 33961781]; S100P (BioGRID) [PMID 33961781].
HAUS2 interacts with SASS6 (IntAct/BioGRID) [PMID 26638075]; SCAMP3 (IntAct/BioGRID) [PMID 26496610]; SDE2 (BioGRID) [PMID 23443559]; SLIRP (BioGRID) [PMID 23443559]; SMARCE1 (BioGRID) [PMID 23443559]; SMC1A (BioGRID) [PMID 35271311]; SMG1 (BioGRID) [PMID 23443559]; SPICE1 (IntAct/BioGRID) [PMID 26638075]; SQOR (IntAct/BioGRID) [PMID 26496610]; SRI (BioGRID) [PMID 23443559]; STAU1 (BioGRID) [PMID 29395067]; STOML2 (BioGRID) [PMID 23443559]; STT3A (IntAct/BioGRID) [PMID 26496610]; SUPT6H (BioGRID) [PMID 23443559]; SYCE3 (IntAct/BioGRID) [PMID 28514442, 33961781]; TRIM21 (BioGRID) [PMID 23443559]; TRIM28 (BioGRID) [PMID 23443559]; TRIOBP (IntAct/BioGRID) [PMID 26496610]; TUBA4A (IntAct/BioGRID) [PMID 23443559, 24981860]; TUBB (BioGRID) [PMID 23443559]; TUBB3 (BioGRID) [PMID 23443559]; TUBB4B (BioGRID) [PMID 23443559]; TUBG1 (BioGRID) [PMID 23443559]; UBB (BioGRID) [PMID 23443559]; UQCRQ (IntAct/BioGRID) [PMID 26496610].
HAUS2 interacts with XPO1 (BioGRID) [PMID 26673895]; XRCC4 (IntAct/BioGRID) [PMID 32296183]; YBEY (IntAct/BioGRID) [PMID 24981860]; YBX3 (DIP) [PMID 19369198]; ZRANB1 (BioGRID) [PMID 35944360].
HAUS2 is in a complex with HAUS1 (IntAct/CORUM) [PMID 14681455, 19427217, 30044976]; HAUS3 (IntAct/CORUM) [PMID 14681455, 19427217, 30044976]; HAUS4 (IntAct) [PMID 14681455, 19427217, 30044976]; HAUS5 (IntAct/CORUM) [PMID 14681455, 19427217, 30044976]; HAUS6 (IntAct/CORUM) [PMID 14681455, 19427217, 30044976]; HAUS7 (IntAct/CORUM) [PMID 14681455, 19427217, 30044976]; HAUS8 (IntAct/CORUM) [PMID 14681455, 19427217, 30044976].